# mosaic variegated aneuploidy syndrome 4

Organism: Danio rerio
Source: Alliance of Genome Resources disease annotations
Evidence codes: IEA electronic annotation

A mosaic variegated aneuploidy syndrome that is characterized by mosaic aneuploidy, patients have microcephaly, mild developmental delay, and mild maculopathy and that has material basis in compound heterozygous mutation in the CENATAC gene on chromosome 11q23.

Associated genes (1):
- cenatac (centrosomal AT-AC splicing factor): implicated via orthology, IEA based on CENATAC (Hsa)

Identifier: DOID:0060981
Synonyms: MVA4
Parent terms: is a autosomal recessive disease; is a mosaic variegated aneuploidy syndrome
